FBXO30 (Homo sapiens): relations recorded in curated interaction databases

FBXO30 interacts with ACTA2 (BioGRID) [PMID 33961781]; ACTB (BioGRID) [PMID 33961781, 35271311]; ACTC1 (BioGRID) [PMID 30890647]; ACTG1 (BioGRID) [PMID 35271311]; ACVR1 (BIND) [PMID 15761153]; APC (IntAct/BioGRID) [PMID 20936779]; AURKA (BioGRID) [PMID 26186194, 32989298]; BCL7C (IntAct/BioGRID) [PMID 28514442]; CALM1 (BioGRID) [PMID 33961781]; CALM2 (BioGRID) [PMID 33961781]; CALM3 (BioGRID) [PMID 33961781]; CASQ2 (BioGRID) [PMID 26186194]; CTAG2 (BioGRID) [PMID 33961781]; CUL1 (IntAct/BioGRID) [PMID 21145461, 29103612]; CUL3 (BioGRID) [PMID 35563538]; DNALI1 (IntAct/BioGRID) [PMID 27173435]; DQX1 (IntAct/BioGRID) [PMID 28514442, 33961781]; DYNLL1 (IntAct/BioGRID) [PMID 20360068, 26496610, 33961781, 35271311]; DYNLL2 (BioGRID) [PMID 33961781, 35271311]; EGLN3 (BioGRID) [PMID 26972000]; ELAVL1 (BioGRID) [PMID 19322201]; FBXO34 (IntAct/BioGRID) [PMID 28514442, 33961781]; FLII (BioGRID) [PMID 33961781]; HDLBP (BioGRID) [PMID 36244648]; MAP3K7 (BioGRID) [PMID 32268115].
FBXO30 interacts with MAPT (IntAct) [PMID 35063084]; MOV10 (BioGRID) [PMID 22658674]; MYO1B (BioGRID) [PMID 33961781]; MYO1C (IntAct/BioGRID) [PMID 26496610, 33961781]; MYO6 (IntAct/BioGRID) [PMID 28514442, 33961781]; NFE2L2 (IntAct) [PMID 34591642]; NXF1 (BioGRID) [PMID 22658674]; PEX19 (BioGRID) [PMID 26186194]; PHAF1 (IntAct/BioGRID) [PMID 26186194, 28514442, 33961781]; PNKD (IntAct/BioGRID) [PMID 26186194, 28514442]; PSME1 (BioGRID) [PMID 35271311]; QSOX2 (IntAct/BioGRID) [PMID 26496610]; RAF1 (BioGRID) [PMID 36244648]; RBX1 (BioGRID) [PMID 33961781]; RICTOR (BioGRID) [PMID 35973513]; SCIN (BioGRID) [PMID 33961781]; SETDB1 (IntAct/BioGRID) [PMID 26186194, 28514442, 33961781]; SKP1 (IntAct/BioGRID) [PMID 26087183, 26496610, 27705803, 31210753, 33961781]; SMAD1 (BIND) [PMID 15761153]; SMAD4 (BIND) [PMID 15761153]; SMURF1 (BIND) [PMID 15761153]; TNNC1 (BioGRID) [PMID 33961781]; TRIM67 (BioGRID) [PMID 36215168]; UBE2M (BioGRID) [PMID 28581483]; VCL (BioGRID) [PMID 34079125].
FBXO30 interacts with VPS33A (BioGRID) [PMID 29778605]; ZRANB1 (BioGRID) [PMID 35944360].
FBXO30 is in a complex with CUL1 (IntAct) [PMID 14681455, 15520277, 34445249, 36799168]; RBX1 (IntAct) [PMID 14681455, 15520277, 34445249, 36799168]; SKP1 (IntAct) [PMID 14681455, 15520277, 34445249, 36799168].